metal resistance: decreased (zinc dichloride)
Saccharomyces cerevisiae S288C, Saccharomyces Genome Database phenotype annotations

Parent terms: is a metal resistance: decreased

Genes whose perturbation gives this phenotype (96):
- ADK1 (adenylate kinase ADK1): null, classical genetics PMID:17630978
- AFT1 (DNA-binding transcription factor AFT1): null, systematic mutation set PMID:15937126; null, classical genetics PMID:17630978
- AKR1 (palmitoyltransferase AKR1): null, classical genetics PMID:17630978
- ARP5 (actin-related protein ARP5): null, classical genetics PMID:17630978
- BUR2 (Bur2p): null, classical genetics PMID:17630978
- CAX4 (dolichyldiphosphatase): null, classical genetics PMID:17630978
- CCR4 (CCR4-NOT core exoribonuclease subunit CCR4): null, classical genetics PMID:17630978
- CDC50 (aminophospholipid translocase regulatory protein CDC50): null, classical genetics PMID:17630978
- CLD1 (carboxylic ester hydrolase): null, classical genetics PMID:17630978
- CSF1 (Csf1p): null, classical genetics PMID:17630978
- CYC8 (transcription regulator CYC8): null, classical genetics PMID:35123133
- CYS4 (cystathionine beta-synthase CYS4): null, systematic mutation set PMID:15937126
- DEF1 (DNA damage-responsive RNA polymerase-degradation factor DEF1): null, classical genetics PMID:17630978
- DHH1 (DExD/H-box ATP-dependent RNA helicase DHH1): null, classical genetics PMID:17630978
- EOS1 (Eos1p): null, classical genetics PMID:20146743
- ERG2 (C-8 sterol isomerase ERG2): null, classical genetics PMID:17630978
- ERG6 (sterol 24-C-methyltransferase): null, classical genetics PMID:17630978
- GCS1 (GTPase-activating protein GCS1): null, classical genetics PMID:17630978
- GET2 (GET complex subunit GET2): null, classical genetics PMID:17630978
- GIM4 (tubulin-binding prefolding complex subunit GIM4): null, classical genetics PMID:17630978
- GON7 (chromatin DNA-binding EKC/KEOPS complex subunit GON7): null, classical genetics PMID:17630978
- GYP1 (GTPase-activating protein GYP1): null, classical genetics PMID:17630978
- IZH2 (PAQR-type receptor): null, classical genetics PMID:20146743
- KEX2 (kexin KEX2): null, systematic mutation set PMID:15937126; null, classical genetics PMID:17630978
- LDB19 (Ldb19p): null, classical genetics PMID:17630978
- MCK1 (serine/threonine/tyrosine protein kinase MCK1): null, classical genetics PMID:17630978
- MON1 (guanine nucleotide exchange factor MON1): null, classical genetics PMID:17630978
- MON2 (Mon2p): null, classical genetics PMID:17630978
- NBP2 (adaptor protein NBP2): null, classical genetics PMID:17630978
- NPT1 (nicotinate phosphoribosyltransferase): null, classical genetics PMID:17630978
- OPT2 (Opt2p): null, classical genetics PMID:17630978
- PEP12 (SNAP receptor PEP12): null, classical genetics PMID:17630978
- PEP3 (tethering complex subunit PEP3): null, classical genetics PMID:17630978
- PEP5 (tethering complex subunit PEP5): null, classical genetics PMID:17630978
- PEP7 (phosphatidylinositol-3-phosphate binding protein): null, classical genetics PMID:17630978
- PHO80 (Pho80p): null, classical genetics PMID:20429018
- PHO86 (Pho86p): null, classical genetics PMID:17630978
- PLC1 (phosphatidylinositol phospholipase C): null, classical genetics PMID:17630978
- PRO1 (glutamate 5-kinase): null, classical genetics PMID:17630978
- PTC1 (type 2C protein phosphatase PTC1): null, classical genetics PMID:17630978
- RCY1 (Rcy1p): null, classical genetics PMID:17630978
- RHO4 (Rho family GTPase RHO4): null, classical genetics PMID:17630978
- RIB4 (lumazine synthase RIB4): null, systematic mutation set PMID:15937126; null, classical genetics PMID:17630978
- RNR1 (ribonucleotide-diphosphate reductase subunit RNR1): null, systematic mutation set PMID:15937126
- SAC1 (phosphatidylinositol-3-phosphatase SAC1): null, classical genetics PMID:17630978
- SEC22 (SNAP receptor SEC22): null, classical genetics PMID:17630978
- SHP1 (protein phosphatase regulator SHP1): null, classical genetics PMID:17630978
- SPS1 (putative serine/threonine protein kinase SPS1): null, classical genetics PMID:17630978
- SSN8 (cyclin-dependent protein serine/threonine kinase regulator SSN8): null, classical genetics PMID:17630978
- SWI3 (Swi3p): null, classical genetics PMID:17630978
- SWI6 (transcriptional regulator SWI6): null, classical genetics PMID:17630978
- TEF4 (translation elongation factor EF1B gamma): null, classical genetics PMID:17630978
- TLG2 (t-SNARE syntaxin TLG2): null, classical genetics PMID:17630978
- TOP1 (DNA topoisomerase 1): null, classical genetics PMID:17630978
- TPD3 (protein phosphatase 2A structural subunit TPD3): null, classical genetics PMID:17630978
- VAC17 (Vac17p): null, classical genetics PMID:17630978
- VAM3 (SNAP receptor VAM3): null, classical genetics PMID:17630978
- VMA1 (H(+)-transporting V1 sector ATPase subunit A): null, classical genetics PMID:17630978
- VMA11 (H(+)-transporting V0 sector ATPase subunit c'): null, classical genetics PMID:17630978
- VMA13 (H(+)-transporting V1 sector ATPase subunit H): null, classical genetics PMID:17630978
- VMA16 (H(+)-transporting V0 sector ATPase subunit c''): null, classical genetics PMID:17630978
- VMA2 (H(+)-transporting V1 sector ATPase subunit B): null, classical genetics PMID:17630978
- VMA21 (Vma21p): null, classical genetics PMID:17630978
- VMA22 (Vma22p): null, classical genetics PMID:17630978
- VMA3 (H(+)-transporting V0 sector ATPase subunit c): null, systematic mutation set PMID:15937126; null, classical genetics PMID:17630978
- VMA4 (H(+)-transporting V1 sector ATPase subunit E): null, classical genetics PMID:17630978
- VMA5 (H(+)-transporting V1 sector ATPase subunit C): null, classical genetics PMID:17630978
- VMA6 (H(+)-transporting V0 sector ATPase subunit d): null, classical genetics PMID:17630978
- VMA7 (H(+)-transporting V1 sector ATPase subunit F): null, classical genetics PMID:17630978
- VMA8 (H(+)-transporting V1 sector ATPase subunit D): null, classical genetics PMID:17630978
- VMA9 (H(+)-transporting V0 sector ATPase subunit e): null, systematic mutation set PMID:15937126
- VPH1 (H(+)-transporting V0 sector ATPase subunit a): null, classical genetics PMID:17630978
- VPH2 (Vph2p): null, classical genetics PMID:17630978
- VPS15 (ubiquitin-binding serine/threonine protein kinase VPS15): null, systematic mutation set PMID:15937126; null, classical genetics PMID:17630978
- VPS16 (tethering complex subunit VPS16): null, systematic mutation set PMID:15937126; null, classical genetics PMID:17630978
- VPS24 (ESCRT-III subunit protein VPS24): null, classical genetics PMID:17630978
- VPS3 (CORVET complex subunit VPS3): null, classical genetics PMID:17630978
- VPS34 (phosphatidylinositol 3-kinase VPS34): null, systematic mutation set PMID:15937126; null, classical genetics PMID:17630978
- VPS45 (Vps45p): null, classical genetics PMID:17630978
- VPS51 (Vps51p): null, classical genetics PMID:17630978
- VPS52 (Vps52p): null, classical genetics PMID:17630978
- VPS54 (Vps54p): null, classical genetics PMID:17630978
- VPS65 (Dubious open reading frame; unlikely to encode a functional protein, based on available experimental and comparative sequence data; not conserved in closely related Saccharomyces species; 75% of ORF overlaps the verified gene SFH1; deletion causes a vacuolar protein sorting defect and blocks anaerobic growth): null, classical genetics PMID:17630978
- VTC1 (Vtc1p): null, classical genetics PMID:17630978
- VTC4 (Vtc4p): null, classical genetics PMID:17630978
- XRN1 (chromatin-binding exonuclease XRN1): null, classical genetics PMID:17630978
- YCL007C: null, classical genetics PMID:17630978
- YEL045C: null, classical genetics PMID:17630978
- YJR018W: null, classical genetics PMID:17630978
- YKE2 (tubulin-binding prefolding complex subunit YKE2): null, classical genetics PMID:17630978
- YKL118W: null, classical genetics PMID:17630978
- YNL296W: null, classical genetics PMID:17630978
- YOR331C: null, classical genetics PMID:17630978
- YPR099C (uncharacterized protein): null, classical genetics PMID:17630978
- YPT7 (Rab family GTPase YPT7): null, classical genetics PMID:17630978
- ZRC1 (Zn(2+) transporter ZRC1): null, classical genetics PMID:17630978
